# cerebral cortex GABAergic interneuron fate commitment

Organism: Rattus norvegicus
Source: Gene Ontology annotations
Aspect: biological process
Evidence codes: ISO sequence orthology

The process in which the developmental fate of a neuroblast becomes restricted such that it will develop into a GABAergic interneuron residing in the cerebral cortex.

Genes annotated directly (2):
- Dlx1 (distal-less homeobox 1): acts upstream of or within, ISO
- Dlx2 (distal-less homeobox 2): acts upstream of or within, ISO

Identifier: GO:0021893
Parent terms: is a neuron fate commitment; part of cerebral cortex GABAergic interneuron differentiation
